Phenotype: abnormal corneocyte morphology
Species: Mus musculus
Database: Mouse Genome Informatics, Mammalian Phenotype annotations of single-gene genotypes
Description: any structural anomaly of the de-nucleated, dead keratin-filled squamous cell of the stratum corneum; a corneocyte is the last stage of development of a keratinocyte where the keratinocyte flattens, loses its nucleus and eventually delaminates from the epidermis
Identifier: MP:0030605
Parent terms: is a abnormal cell morphology; is a abnormal epidermis stratum corneum morphology
Child terms with annotated genes: abnormal corneocyte envelope morphology (11)

Genes whose perturbation gives this phenotype (9):
- Nin (ninein): Nin<tm1d(EUCOMM)Hmgu>/Nin<tm1d(EUCOMM)Hmgu> PMID:30923192
- Pkp1 (plakophilin 1): Pkp1<tm2d(KOMP)Wtsi>/Pkp1<tm2d(KOMP)Wtsi> PMID:27033150
- Krt2 (keratin 2): Krt2<tm1a(KOMP)Wtsi>/Krt2<tm1a(KOMP)Wtsi> PMID:24751727
- Bcl11b (B cell leukemia/lymphoma 11B): Bcl11b<tm1.2Leid>/Bcl11b<tm1.2Leid> PMID:19092943
- Foxn1 (forkhead box N1): Foxn1<nu>/Foxn1<nu> PMID:2288204
- St14 (suppression of tumorigenicity 14 (colon carcinoma)): St14<tm1Bug>/St14<tm1Bug> PMID:12032844; St14<Gt(XM184)Byg>/St14<Gt(XM184)Byg> PMID:16983341
- Cyp4f39 (cytochrome P450, family 4, subfamily f, polypeptide 39): Cyp4f39<em1Akih>/Cyp4f39<em1Akih> PMID:31356814
- Nipal4 (NIPA-like domain containing 4): Nipal4<tm1Akih>/Nipal4<tm1Akih> PMID:29174370
- Grhl3 (grainyhead like transcription factor 3): Grhl3<tm1Bogi>/Grhl3<tm1Bogi> PMID:16949565

Further genes annotated to more specific terms (9):
- Krt1 (keratin 1)
- Cyp26b1 (cytochrome P450, family 26, subfamily b, polypeptide 1)
- Spink5 (serine peptidase inhibitor, Kazal type 5)
- Zfp750 (zinc finger protein 750)
- Abca12 (ATP-binding cassette, sub-family A member 12)
- Tmem79 (transmembrane protein 79)
- Trpv3 (transient receptor potential cation channel, subfamily V, member 3)
- Sdr9c7 (4short chain dehydrogenase/reductase family 9C, member 7)
- Evpl (envoplakin)
